Phenotype: truncated foregut
Species: Mus musculus
Database: Mouse Genome Informatics, Mammalian Phenotype annotations of single-gene genotypes
Description: shortened foregut that terminates abruptly as if having an end or point cut off
Identifier: MP:0012084
Parent terms: is a abnormal foregut morphology

Genes whose perturbation gives this phenotype (3):
- Nodal (nodal growth differentiation factor): Nodal<tm1Mku>/Nodal<tm1.1Mku> PMID:11311163
- Pcsk6 (proprotein convertase subtilisin/kexin type 6): Pcsk6<tm1Rob>/Pcsk6<tm1Rob> PMID:10809672
- Pgap1 (post-GPI attachment to proteins 1): Pgap1<oto>/Pgap1<oto> PMID:10529425
